# LINC01679

Organism: Homo sapiens
Source: Enrichr library lncHUB lncRNA Co-Expression
Set type: genes whose expression correlates most with the named gene across public RNA-seq samples
Resource: https://amp.pharm.mssm.edu/lnchub/

Genes (100):
- ABCB5 (ATP binding cassette subfamily B member 5)
- ABCD1 (ATP binding cassette subfamily D member 1)
- ACCSL (1-aminocyclopropane-1-carboxylate synthase homolog (inactive) like)
- ACOT7 (acyl-CoA thioesterase 7)
- ALX1 (ALX homeobox 1)
- ANKRD60 (ankyrin repeat domain 60)
- AP5B1 (adaptor related protein complex 5 subunit beta 1)
- ARC (activity regulated cytoskeleton associated protein)
- ARL2 (ARF like GTPase 2)
- ATP6V1B2 (ATPase H+ transporting V1 subunit B2)
- C10orf90 (chromosome 10 open reading frame 90)
- CA14 (carbonic anhydrase 14)
- CABLES1 (Cdk5 and Abl enzyme substrate 1)
- CAPN3 (calpain 3)
- CBARP (CACN subunit beta associated regulatory protein)
- CCDC140 (CCDC140 long non-coding RNA)
- CDK2 (cyclin dependent kinase 2)
- CDK5R2 (cyclin dependent kinase 5 regulatory subunit 2)
- CFAP61 (cilia and flagella associated protein 61)
- CHCHD6 (coiled-coil-helix-coiled-coil-helix domain containing 6)
- CHGA (chromogranin A)
- CLCN7 (Cl-/H+ antiporter 7)
- CLN6 (CLN6 transmembrane ER protein)
- CYGB (cytoglobin)
- DBH (dopamine beta-hydroxylase)
- DDC (dopa decarboxylase)
- EGR4 (early growth response 4)
- EXTL1 (exostosin like glycosyltransferase 1)
- FAM163B (family with sequence similarity 163 member B)
- FAM53B (family with sequence similarity 53 member B)
- FLYWCH1 (FLYWCH-type zinc finger 1)
- FNDC10 (fibronectin type III domain containing 10)
- FZD9 (frizzled class receptor 9)
- GAPDHS (glyceraldehyde-3-phosphate dehydrogenase, spermatogenic)
- GLMP (glycosylated lysosomal membrane protein)
- GPR143 (G protein-coupled receptor 143)
- GPR153 (G protein-coupled receptor 153)
- GPR3 (G protein-coupled receptor 3)
- GYPC (glycophorin C (Gerbich blood group))
- HACL2 (2-hydroxyacyl-CoA lyase 2)
- HSPB2 (heat shock protein family B (small) member 2)
- IRF4 (interferon regulatory factor 4)
- KCNAB2 (potassium voltage-gated channel subfamily A regulatory beta subunit 2)
- L1CAM (L1 cell adhesion molecule)
- LGI3 (leucine rich repeat LGI family member 3)
- LRRN4CL (LRRN4 C-terminal like)
- LZTS1 (leucine zipper tumor suppressor 1)
- MAD1L1 (mitotic arrest deficient 1 like 1)
- MAP2K5 (mitogen-activated protein kinase kinase 5)
- MAP3K11 (mitogen-activated protein kinase kinase kinase 11)
- MFSD12 (major facilitator superfamily domain containing 12)
- MGAT5B (alpha-1,6-mannosylglycoprotein 6-beta-N-acetylglucosaminyltransferase B)
- MITF (melanocyte inducing transcription factor)
- MLANA (melan-A)
- MMP17 (matrix metallopeptidase 17)
- NEUROD4 (neuronal differentiation 4)
- NSG1 (neuronal vesicle trafficking associated 1)
- OCA2 (OCA2 melanosomal transmembrane protein)
- OSTM1 (osteoclastogenesis associated transmembrane protein 1)
- P2RX6 (purinergic receptor P2X 6)
- PANK4 (pantothenate kinase 4 (inactive))
- PARVB (parvin beta)
- PAX3 (paired box 3)
- PCDH11Y (protocadherin 11 Y-linked)
- PIR (pirin)
- PKNOX2 (PBX/knotted 1 homeobox 2)
- PLXNC1 (plexin C1)
- PMEL (premelanosome protein)
- PNMA6A (PNMA family member 6A)
- PPT2 (palmitoyl-protein thioesterase 2)
- PRCD (photoreceptor disc component)
- PRRT4 (proline rich transmembrane protein 4)
- RAB38 (RAB38, member RAS oncogene family)
- RENBP (renin binding protein)
- RGS20 (regulator of G protein signaling 20)
- RTTN (rotatin)
- SCG2 (secretogranin II)
- SLC18A1 (solute carrier family 18 member A1)
- SLC24A5 (solute carrier family 24 member 5)
- SLC45A2 (solute carrier family 45 member 2)
- SLC6A17 (solute carrier family 6 member 17)
- SLC7A4 (solute carrier family 7 member 4)
- SNX8 (sorting nexin 8)
- SOX1 (SRY-box transcription factor 1)
- SOX10 (SRY-box transcription factor 10)
- ST3GAL4 (ST3 beta-galactoside alpha-2,3-sialyltransferase 4)
- ST6GALNAC2 (ST6 N-acetylgalactosaminide alpha-2,6-sialyltransferase 2)
- TBC1D16 (TBC1 domain family member 16)
- TBX20 (T-box transcription factor 20)
- TEKTIP1 (tektin bundle interacting protein 1)
- TFAP2A (transcription factor AP-2 alpha)
- TMEM200C (transmembrane protein 200C)
- TMEM201 (transmembrane protein 201)
- TRPM1 (transient receptor potential cation channel subfamily M member 1)
- TRPV2 (transient receptor potential cation channel subfamily V member 2)
- TSPAN10 (tetraspanin 10)
- TYRP1 (tyrosinase related protein 1)
- VAT1 (vesicle amine transport 1)
- VPS18 (VPS18 core subunit of CORVET and HOPS complexes)
- WDR81 (WD repeat domain 81)
